# ELK3 (ETS transcription factor ELK3) (part 3 of 3)

Organism: Homo sapiens
Source: TFLink, small- and large-scale evidence

Targets, continued:
PES1, CKAP5, FBXW8, HSPA4, CAMKK2, THADA, ARHGAP12, THOC7, PTDSS1, MEF2C, SPRY1, TMEM214, PRKD2, E2F5, GSDME, ABL1, GLOD4, GPATCH4, LDHA, TPST1, LGALS7, ZNF468, WRN, GOLPH3, HNRNPL,
MRPS34, SMOC2, ATG4A, IFI30, WNT7B, DOCK11, TIAM1, LTV1, RPS3, AP5M1, RHEBL1, IL1RAP, MYRF, ZNF549, TMEM72, LMNB1, SNAPIN, FIGNL2, LHX5, CCT4, LDLR, SRPRB, IL17REL, MRPL38, CLSTN1,
TUNAR, SLFN12, ZNF746, ATG3, NCBP2, TOP1, HSD17B4, SAG, TPT1, MMACHC, MED21, PTPRD, PROSER1, EIF2B2, PRKD3, KAT6B, EFHC1, ZNF451, PABPC4, BMP2K, C19orf44, LMLN, DDX60, MICALL1, ZBTB3,
FAM180B, SIRT3, CCDC159, NCEH1, COPE, AFF4, TNC, C1orf216, NOC2L, SH3BP1, BLOC1S1, KCNH1, SGPL1, ZNF530, TRIM2, UFSP1, ZNF7, CXCL17, LANCL2, RNF26, SNX7, CANT1, UIMC1, HNRNPA1, C20orf173,
SLC44A1, RANBP9, CCDC28A-AS1, SLC49A4, DEMA1, RARA, RCN1, TMEM212, CPSF4, PMS1, CCT6B, TMEM245, CSF2RA, CCDC77, CNN2, RNF25, FSTL5, ICMT, RNF181, COX20, MARCHF6, LYSMD3, AIMP1, CHID1, PIP4P1,
AK9, SEMA3E, CALCA, TINAGL1, BAALC, OGFOD2, TRIP10, PACRGL, DTL, CA14, SOCS5, GRB2, ABCF3, CBLB, ARHGAP21, ZNF569, PAOX, ZNF700, ZNF354B, PIN4, TMEM138, SHROOM3, OTUB1, RMDN3, FKBP1A,
COPG2, CIAPIN1, FBXL2, B3GALT6, GCNA, TCIRG1, PER2, TTC23L, BIRC2, ENDOV, EXD2, MAN2C1, EIF2S3, RNASEH2A, ARSD, PIP4K2B, ZNF552, MAP1A, RNFT1, WBP1L, CWF19L1, SUMO1, DBNDD1, SPATS2L, ZNF714,
GFM2, NLK, CAMKMT, HEBP2, CSNK1A1, DGCR8, ANKRD39, SCOC, PGAP2, NDUFB3, INTS7, CHTF18, CD2BP2, UGP2, PCTP, FOXA3, FBXO7, DUSP2, COG7, RTN2, ZC3HAV1, MRPS10, SNX12, TRAM2, MIR9-1HG,
TOR1AIP1, HMGXB4, COL21A1, EDRF1, TOP2A, ARV1, PSMG1, GHRHR, CACNA1A, DPP9, PPAN, CCDC61, CAPZA2, FADS3, DDIAS, TXNDC16, SLC35D3, SETD7, TDG, MND1, PCOLCE, ZNF593, ST6GALNAC2, SKA2, DENND11,
SYVN1, ADCY7, CEP295, AREG, MITF, BTG3, BLZF1, SYCE2, NOTCH1, FBXO38, PPP1R9B, CALM2, BAP18, CASC3, HMGCL, CCNL2, SH3D19, CDC25A, PICALM, GON4L, C17orf107, BUD31, PDE1C, DNTTIP1, PIK3R1,
LPAR1, RAE1, DHX38, KDM5A, AFG3L2, ZC3H7B, LETM2, ELOVL6, C2orf92, EPB41L5, SMARCC1, SLC9A1, HOXA10, MTRES1, IRF1, DERL1, ZNF620, PSMC2, FBXO42, SENP5, IP6K2, ZNF148, GATC, TSTD3P, RNF135,
GMCL1, SRSF5, PFN4, GDAP2, CNKSR3, SPNS1, GJB3, BRINP2, RUMY2, CTTN, SCNM1, CDKL5, RBM18, CUL4A, C3orf38, KCTD19, PFDN2, XRCC5, QRICH1, NEURL4, IL34, STAT5B, RANBP2, SYNE1, MUL1,
ALOXE3, ZKSCAN7, HAL, CATSPER1, PLXNB2, KPNB1, TPM1, POP5, LNPEP, TULP3, SPATA17, CPT1A, FAM131A, KCTD12, UBE2C, PFKL, GPAT3, RGMB, GREB1, COG8, MYCBP, UPP2, EGR3, PIGL, GID8,
LNP1, UBAP2, H1-4, RYK, NOS2, PSTPIP2, WDR53, LMAN1, ALKBH4, PI4K2A, WDR77, TRNP1, BACE2, PARL, CARM1, ZNF175, SURF4, TXNDC9, MAGI2, ZNF699, RO60, GTF2E1, UBE2E3, UBTF, FAAP20,
CSNK1E, PPARA, DEAF1, ITGAX, MEA1, WASF3, R3HDM2, PSMD10, S100A11, USP53, RNF213, CASP9, TNFAIP3, N4BP2, PSTK, ARHGAP25, USP42, CDH18, MYZAP, LCOR, PLEKHA7, ULK4, SPC25, RNF139, POFUT4,
EEF1AKMT4-ECE2, ZWINT, PPWD1, MIS12, GCAT, BICD2, SLIRP-OT1, KLF13, ZNF671, AOPEP, GIPC1, TCF4, CNOT1, MAT2B, CHUK, TMPO, SPR, SNAPC2, EXOC3L4, EIF3F, GNAI3, DIS3L2, GNL2, FRRS1, NHLRC3,
CCT3, MDM2, ARPC1A, DCAF6, TIMM29, NDUFV1, FBXO15, HRAS, TSPAN31, KRIT1, TRNT1, TP53BP1, MCUB, SAXO4, FTH1, PSAT1, TKFC, RING1, NR2F2, CLASP1, TRBV9, GOLGA7, CDK5RAP1, BNIP2, NPM1,
MFSD6, BCL2L13, FAM181B, NIPSNAP2, SLC4A7, MRPS18B, ZRANB3, TBCE, TNK2, CLTC, YIPF3, CELF2, WDR46, OTUD1, CHPF, ELOVL3, ZNF787, LRP2BP, UBTD1, HMCES, ZSCAN20, TBPL1, AGAP3, ZNRF1, NFKBID,
PIK3C3, HGSNAT, WDR25, TMEM129, EFNB1, EIF2D, PSMG3, DUSP10, SMYD3, DCTPP1, CCDC121, ITPRID2, BMP8A, CAB39, ERN1, DTNA, MIIP, TSLP, IFT38, LIMA1, AMHR2, GNB2, KARS1, UCHL5, ETFDH,
FAM180A, SLAIN2, PELI2, DNAJC24, TBCEL, RRP36, TYW1B, NIP7, PIANP, NUCB1, MMAB, CIRSR, PROCR, FOXN3, CBFA2T2, TM2D3, PIGX, TIMM23, GRIA2, TOR1A, CAMK2A, BCORL1, OAF, IRF2, BCAR1,
NUCB2, ZNF230, NUP160, SCNN1D, APBA2, TRMU, PHF20L1, ITGB3BP, OTOG, KCTD5, ATG16L2, BLTP3A, DNAJB9, C9orf78, PIP5K1C, DRAP1, PIGBOS1, LPCAT4, SPARC, FIRRM, HYOU1, FAM120AOS, PKM, CCDC126, TMC4,
MSMO1, FKBP14, SRSF10, AMBRA1, TBC1D30, C8orf76, DDX19B, RETN, TMEM179B, ING5, DNM1, IER5, CCRL2, POLR3F, MARK4, ITIH1, BCL10, HIGD2A, ABLIM3, GLUD1, AIRE, CCT8, LEMD2, GALNT6, NAA80,
GPR63, TUSC2, SOWAHC, ABCA4, POU6F2, PARN, PURG, TPGS1, WAS, PPP2R5B, WNT11, EIF4EBP2, CWH43, SAPCD1, MORN4, MIB2, THEM4, SFT2D1, RPL9, AARS2, BDP1, ZNF25, ANAPC10, DENND4A, NUDT9,
GGH, ZNHIT1, IGFBP5, SLC35E1, SEPTIN4, RCAN1, GAPVD1, REST, ATG7, DNAI1, BCL7B, ERCC1, BAZ1A, ATG12, TMEM70, GOSR1, APTX, PM20D1, WDR54, KRTAP5-3, SLC35G1, ATP13A4, GSDMB, SMYD5, INCENP,
ST20, ZFP62, OPA1, TAMALIN, LIPA, GPR19, NCOR2, RASGRF1, TRIM65, TMEM117, RAD51AP1, CYP2R1, VPS26B, PCSK5, SLC12A2, PPM1G, MAP3K11, LUC7L3, GDPD5, NEK3, MTG2, AGRN, NEMP1, ZNF782, LYSMD4,
SRPX, ARMC10, CYREN, MANEAL, SDSL, HIBCH, RGP1, ARMC6, B4GAT1, CLASP2, SVIL, TRMT5, SYMPK, RELT, DAGLA, STIMATE, UBE2F-SCLY, CEP97, H2BC4, FAM110A, LACTB2, FDX2, MDFIC, POFUT3, ATXN2L,
SOCS6, AGBL5, DVL3, CTNNB1, LARGE2, PARP14, C6orf47, GRK4, KLF3, HNRNPF, CTNNBL1, BMP1, ITGB8, ANXA4, GHDC, PSMD7, GLRX5, ZNF100, NUDT22, PPP1R13L, MTERF2, PCYOX1L, MAN2B2, HOXD1, RPS10,
RAPH1, MTRF1L, TRPS1, CDK5, NUDT16L1, SMIM26, PKD1L2, LGALS1, TNPO2, ARPC3, TMEM200B, PRRG2, ZNF19, TRIM56, IFI27L1, LYSMD1, LCE2C, TXNL1, VAMP4, TLL2, EPOR, LMNA, ATXN1, PITRM1, CFAP70,
UBE2D1, KHDRBS1, TGIF2, SNRNP200, TCEA2, ZNF628, KLF8, CCNG2, DNAH7, ATG5, PARD3B, KIF17, NXPH3, ARK2N, NUDT6, ACRBP, LRFN2, ZNF324, STARD13, ICAM1, NXF1, NXT1, KCNQ2, CHD8, PCBP3,
ZNF691, ZNF397, ACY3, SEC14L2, IARS2, NCOA3, FICD, RPS3A, HMGN5, ELAC2, ZCCHC8, MRM1, SNX24, HCLS1, CFAP20DC, SUPV3L1, EHBP1L1, NCSTN, FAM227B, ZNF250, MYH6, NMD3, TNKS, PAAF1, EFCAB11,
NFKBIB, ANHX, OS9, RLF, VPS37A, BAHCC1, MST1R, TPCN2, COQ6, RPUSD3, GNB4, PSMF1, NSUN4, STAG2, ERMARD, RBM12, SGO1, POU2F1, EIF3G, NOSTRIN, MARS2, ADSS2, TIMM44, PSMD8, OGFOD1,
GNG10, ZNF197, SNAPC3, FKTN, ZBED8, LMNTD2, NSMCE1, SAMM50, SNX16, P2RX7, BAG4, CACNG6, FAM32A, GALE, VAMP3, WDFY1, PLEKHF2, ATP5PD, TRIP12, ZNF850, NCR1, RGL3, ABI3, PAPOLA, MSANTD3,
WDR24, LYAR, BORA, LSM14B, QRSL1, SRP72, BBS10, RBM26, MORC3, KCTD16, ADA, PINX1, HTRA1, CNNM3, EEF1B2, SHISAL2B, TMEM170A, CANX, CLP1, HS3ST1, UHMK1, SEMA5A, DCAKD, PLEKHA4, NRM,
PPM1N, PRR5L, ZNF180, DNAI7, MAST4, MAMLD1, RAPGEF3, PPIL2, LEMD1, EVI5, NUB1, HOXD3, GCNT7, TACC3, IL7R, KLF5, TMEM116, TMEM144, ALG1, PPP2R1A, ADAT1, YPEL5, ELF4, NELFA, ZC3H10,
FOXP1, PRDM4, RBM5, SLC60A2, C11orf24, CYB5D2, AGPAT1, MCM8, QRFP, PDGFRA, RNF144B, VPS39, MED6, GPRIN2, RAD1, ORMDL1, SHISA5, KIF9, RPL24, INTS12, CLPB, ACIN1, GDF9, B3GNT3, PLEKHG3,
BUD13, MTMR4, ATP5MG, COX17, LTBP4, PLSCR4, KRCC1, GOPC, CD46, IFTAP, MAGED2, TSSK3, ONECUT2, PITX1, GTF3C3, EPB41L1, NDUFB4, COL6A3, DCTN6, TMED2, HOXA7, ZNF416, STEAP1B, HSPG2, FGGY,
NMRAL1, SNF8, ADAM30, PRB2, RAD54L, TMCC2, LPCAT2, NSUN3, PIERCE1, MARCHF4, MASTL, ATP5F1A, B3GNT8, IFT54, RAMAC, DNAJC11, NAXD, STAM, MSH3, TRIB3, GEMIN7, ZNF28, INTS6, EIF4EBP3, MORN1,
NEK7, NDUFAF3, UBE4A, CASKIN2, RSF1, LANCL1, EEF2KMT, METTL1, PIP5KL1, TBK1, DNAJC13, KCNMB4, YWHAE, RMP64, TTLL4, PLEKHA6, NPL, ZNF777, LURAP1L, DDHD1, COQ8A, PRMT1, USO1, HDC, ADPRS,
SPTLC2, ITM2B, PRPF3, KCNK7, ZNF502, TMEM175, ATG16L1, RBM15, EHMT1, BTBD19, CRAMP1, CSDE1, C2, FRS3, NDST2, CTSC, CCDC71, PABIR2, FRYL, LRBA, ZNF460, SLCO2B1, MPRIP, ZBTB17, EGLN2,
ATP5PF, DNAJC25, GTF3C2, P2RX6, IPO13, RSPH3, DUSP18, IDH3A, WDFY3, FRMPD2, BTN3A1, LARS1, RPS6KB2, PARPBP, CCDC28A, TLE2, DNMT1, ZZEF1, MAP1S, CIP2A, BRD9, CIPC, WNT3, TESMIN, UXS1,
TTC39B, ZFYVE19, ERLIN2, TMLHE, ZNF44, B3GNT7, PPT2, CNOT2, PTMS, GLYCTK, COL13A1, P4HA1, EPHA7, KCNA6, RPS14, HMBS, LLPH, MAGI3, APBB3, CPD, GNA12, CA11, MCPH1, MOB4, TLR5,
SLC2A10, VMA12, CHIT1, HIVEP3, RNPEP, UBQLN4, PTPRH, RFESD, ZNF629, SAMTOR, DUS1L, FERMT3, ABHD18, HTRA2, CLCN3, PRCC, USP3, CDK5RAP3, ZCCHC2, TBC1D9, SLC35B4, GCGR, DENND6A, DMXL1, UBE2B,
MYL6B, FOXJ2, ADCY1, HCCS, AIFM2, DOT1L, PHKG2, KRR1, CALML4, GYS1, ABCB8, IFT43, KIAA1614, NTAQ1, KIRREL3, BBS1, UQCC1, SIGIRR, MARVELD2, PIDD1, PTOV1, LRP5, HPS6, GBA2, TMEM231,
SERPINB6, SNX4, UBXN4, ZNF581, AGFG2, PPFIBP2, HSPB6, CRTC3, ERLN, ZNHIT6, DNAJB6, TBC1D14, CNPY3, PACSIN2, CYSRT1, ZNF862, TMEM106A, USP37, BCO2, CWC22, RNF187, MAP3K12, INIP, GPX4, LHX1,
NDUFAF2, LCORL, TMCO1, URI1, BIN1, IFITM3, YPEL2, MLYCD, NIPA2, BBIP1, TMEM223, ABHD6, CISD3, NECTIN1, KDM2B, DORIP1, OAZ3, HSPB1, TAF2, HAUS4, KMT5A, SLC35G2, SEM1, FRMD8, GALC,
ABHD12, FDPS, DHDDS, WWP2, USHBP1, LHFPL5, TRPM4, LVRN, OSTF1, RPL31, PROX1, ZNF446, LENG8, EEF1A1, SLC44A3, PGM3, MEF2B, KDSR, CBX5, SLC25A11, SECISBP2, KPNA4, SYF2, RNF19A, ANKRD46,
ACOT7, HMGA1, CCZ1, CCT6A, HOOK2, PDCD6, ELF5, HSPB7, TRAPPC12, MRPL3, CNP, ADNP, LOX, NME5, WDR4, EPC1, ATP11C, GIMAP8, RPL11, NDUFB5, NRBF2, APOL2, FAM161A, ZNF83, EEF2,
AACS, STK4, SPECC1L, B4GALT1, ALKBH5, SFSWAP, PARD6A, CAPN8, RBPMS, TTI1, SULT6B1, SLC25A38, SIDT1, CDK5R1, STN1, PROSER3, CDNF, METTL4, POLA1, POLR3A, SIAE, RNF115, ZNF211, GATAD2A, CDKN3,
FBN3, NRROS, SLC25A21, ASAH2B, EPS8, ENKD1, E2F8, PDGFD, S1PR4, MTNAP1, XPC, STX8, ST3GAL4, CTDSP1, PRPF31, TEAD3, KCNMA1, SEMA4D, GRPEL2, PITX3, PCNX3, RGS9BP, DNAAF10, SRGAP3, MICU3,
ACTB, VCPKMT, ZNF345, TGM2, ALDH18A1, NCBP2AS2, TCTN3, HAVCR2, PPP1R35, DNHD1, GPBP1L1, MRPL39, TOMM22, ZIC4, PDE8A, ALDH3A2, FLCN, C1QA, DCAF4, SYT7, GZF1, IQCH, POMT1, UEVLD, STBD1,
ABHD17A, THOC3, IQANK1, N4BP1, S100A2, PRICKLE3, EAPP, SCAI, CCND1, MMP11, PLPP3, TRIP11, ORAI3, NFKB2, SPCS1, ETFBKMT, PAFAH2, NDUFB6, SNX32, TOP3A, GALT, ZNF638, KCNT1, RCN2, CLN5,
ALX4, ANXA2, ARFGAP1, FAM43A, ZSWIM6, NAGK, MCAM, PPIL4, USP19, ZNF524, EIF2AK3, YWHAZ, RPS9, BNIP3L, LRRC25, P4HA3, CPTP, SRPRA, LRRN4CL, SESN3, RPS11, ZNF441, ARHGEF12, RALY, ZNF562,
HTT, ZNF680, RFC5, FGF7, SIN3A, HES3, HOXB3, ETFB, IFIH1, CDH3, ATXN7L3B, ZNF573, SLC39A6, TRAPPC8, KYAT3, NIPAL3, TMX4, ZNF490, SEC22A, RAB8A, VRK2, ACLY, ERCC3, MTBP, RAG2,
TFG, SLC4A1AP, FKBP3, MRPS21, ZNF18, MSANTD4, RAX2, ALKBH3, SND1, ANKRD13C, MTMR2, PALS2, CD19, TENT5A, NHERF2, NKX6-1, SSH3, CHMP4B, DEPP1, CHORDC1, MBTD1, C1QTNF6, HSPA9, IREB2, DNAH1,
RBMXL1, PSMA7, ASB3, KIF11, NLRX1, ZKSCAN2, PLAT, CDV3, ZNF165, MAP3K10, TNFRSF1A, CCR10, ZNF254, WRAP73, DYNC2I1, C19orf25, NDUFS2, CUEDC1, GOLGA5, STON2, NANS, POP7, TMEM260, NAT9, TAF11,
PLA2G4B, C2orf42, VHL, TRAP1, RPL37, MAP3K3, SLC30A6, FLVCR1, TRIP13, PLSCR1, MPC2, CREB3L3, AVL9, ANKS1B, FXYD6, LTB4R, ADPGK, SPATA16, MRFAP1L1, EID2B, ZNF598, ZNF107, IFT74, RMDN1, NOD1,
PSMC1, HHAT, RBM33, MED28, GPAM, FZD7, ABHD11, NDUFB9, STAT1, ZNF138, WLS, ZNF23, TMX3, SECISBP2L, DESI2, CDK11A, STX16, PFDN5, TRA2B, PTGFR, SRSF8, MCM2, ZNF300, GBF1, EFCAB14,
CEP120, NUAK1, VWCE, TBC1D12, SERTAD3, KIAA1549L, CGB7, PDE4A, RGS2, CFAP298-TCP10L, SLC27A6, DPCD, ATAD3B, HERPUD1, RASGRP2, ZNF76, SUB1, DDX55, MRPL53, MPZ, SUGP2, LIN9, OLFML3, SDAD1, GSPT2,
IRF4, POLL, FEN1, FLII, ANAPC5, TAL1, CLPTM1, ACSL3, USF1, TPX2, SFT2D3, ZFPL1, SAP130, MANBA, RNF138, BTBD1, WDTC1, CLDN12, STAB1, AGGF1, SYTL1, FZR1, SLC67A2, IPPK, ALKBH8,
EHBP1, IGFBP6, VTN, GDPD1, HSD17B7, TMED3, HECTD1, PTGS2, DDX28, FAM8A1, LILRB1, IL24, PTK2B, SH2D3C, CTDSPL2, PFN1, GTF2H4, TOR4A, YTHDC1, PLCB3, DIS3, ATAD2B, GABARAP, SP4, ATG9B,
STAU1, PLP2, LRRCC1, PML, PDIA4, STMN3, SIAH1, AUNIP, GLMP, COPS7B, VTA1, RHCE, DNAJC8, RICTOR, WDR43, ELP3, HDLBP, ABRAXAS1, ZMAT3, C6orf141, MTHFS, CENPW, INSC, OAZ1, TTPAL,
TAF3, DARS1, ATG13, SPACA5, CPSF7, TRBV13, SELENOO, MRPL43, SDF2L1, SYNRG, ZNF780B, EIF3L, INTS8, ZSCAN9, STK38L, P4HB, ZNF112, CES2, HAUS5, USP46, GLB1L, NEK9, TIA1, CIRBP, LXN,
SLC25A24, SRRM2, CRACR2B, MARK3, TFPI2, RPRD2, GLCCI1, CPSF6, MGME1, ITPR1, ACSS3, SULF2, TFF1, TAS2R14, AKAP1, PATL1, DHX34, FTO, PEX7, NDUFA2, ZNF557, RNF207, MTERF4, SENP2, VMAC,
CEMIP, CPAP, TIE1, VPS25, FH, LIMS1, PAPOLG, MATR3, WDHD1, CGRRF1, CFAP206, BAIAP2, PRIM2, ELP5, PCBD1, MFF, ITGB1, NADK, SLC6A5, DST, PPP1R37, PIK3CD, MRPL37, FZD6, PC,
PIGW, TIMM17A, CDH5, RPL36A-HNRNPH2, SLC35H1, A1BG, PYROXD1, KCNAB2, TMEM98, EML4, ASPHD1, SCARF2, C19orf81, NEU2, JSRP1, C1QBP, MOB1B, RSAD1, U2AF1L4, SPRED3, FOXL2, PHLDB3, NDUFA13, KATNBL1, CC2D2B,
CPED1, SMARCD2, PEX14, ADGRL4, EEA1, VAMP1, RPL8, TUSC3, TSPYL1, UROD, NOL10, FKBP8, RNF121, HNRNPUL2, BECN1, RSRC1, HM13, PRCP, LRRC8E, TBC1D26, ARHGDIG, TMEM14B, CXXC1, S100A8, CPPED1,
ATP13A1, PICK1, MICOS10, IL18R1, FGF18, ACOT8, CCNT2, LARP1B, EFNA5, AGXT, CACNB3, TNFAIP8, DPP3, SAP30BP, HYKK, TRMT10A, DDX3X, SERINC5, BLM, NPHP4, MTCH1, POLG2, ZNF875, TERF2, PUM1,
SLC39A4, CSF1R, TMEM238, CSRP2, COMMD5, SNX33, IGFN1, GAPDH, CDH11, POLI, SNRPB2, CD9, UBE2O, RAP1B, WDR59, IL12A, ZCWPW1, FOXJ3, ARNT, IRF2BP1, BRME1, HSPBAP1, DCPH1, ATOSA, ZNF33A,
CD3D, YIPF1, PCBP2, STRAP, RACGAP1, RAP1GDS1, GRHPR, DIPK1A, RPUSD1, RNF4, DXO, CREB3, ABCB6, NUP58, IRAG1, CCDC68, C11orf98, BYSL, AURKB, CHCT1, SCRIB, ZNF136, PKD1, CLDN11, ASNS,
USP49, MAN2A1, BOC, NTRK2, GYG2, C2orf76, DNAJB5, NOP2, GET4, TNFRSF1B, CEP295NL, LRRC14, RAB4A, CRIM1, TBC1D25, ATP6V0D1, ZNF425, FOXB1, PRMT6, PUS10, ZNF221, ROM1, WNK2, MLXIP, PGR,
RAB11FIP1, FOXC1, DNAAF8, RAB11A, TUBB6, SLC66A3, UBE2Q1, CCDC15, IL6R, ZNF529, RNF214, USP14, NATD1, VIPAS39, CRTC2, FLOT2, UBAC2, ESYT2, PIAS3, PCMT1, ANXA2R, WHR1, DIABLO, ETNK2, SNRPF,
TMEM167A, TSEN2, ADAMTS18, MAP2K3, EEIG2, PREP, LAMA5, EIF4G1, TUBGCP6, PPIG, JTB, CLEC16A, WDR12, MTF2, SLC6A15, YY1, IPO4, ITPRIPL2, RIN1, H4C1, DHODH, SNRPA, EMG1, UFM1, NLRP14,
ZNF234, CLTRN, MFSD1, BRIP1, LIN37, MRPL44, DHRS7B, MRPL28, ENOSF1, DEPDC1B, EMC6, CALU, ZNF839, NFKB1, MED15, PKDCC, CRMP1, JKAMP, TMEM123, ZNF551, ARVCF, EMILIN2, TEPSIN, ELAC1, ANKRD45,
GNAZ, ZC3HAV1L, CYB561, EPM2AIP1, CALM1, PGD, NDUFAF7, RSPH4A, SLC25A46, MIDEAS, CCDC137, CCZ1B, UBE2J2, SSR2, RHBDD2, TMEM41B, ERI2, NAA35, SYDE2, WDR48, FUS, LRIF1, TIMM21, MAST2, ALDOC,
DHX29, GNPAT, HEXD, PEX11A, TYMP, C16orf86, FAU, SNRPE, TIMM17B, RAD17, C10orf143, TRAF6, CCNDBP1, ADAM9, ATP8B4, ZNF561, RPAIN, GOLGA3, WDFY2, C22orf23, LILRA4, OTUD4, ITFG2, STX4, LSM5,
SIPA1, BMS1, PPP1R12A, ZNF605, SCRN2, GTPBP8, CFAP61, MAZ, TTC27, INTS4, ZC3H15, NELFCD, ARMC8, CSF2RB, UBE3A, RPSA, RASL11B, GNAI1, NAPEPLD, BCAT1, ZNF57, C5orf15, DZANK1, CYFIP1, FKBP11,
TBX21, RRAS, STAT2, TUBA4A, UBE2N, MYC, CEBPZOS, POMP, CGNL1, EPG5, SNX1, C18orf54, ESPL1, TRUB2, ZC3H18, METTL18, ZNF764, RXRB, PYROXD2, SOX12, ZNF74, ARFIP1, AP3S1, SATB2, FAF1,
ABCD1, PON3, RNF212, SLC67A1, RPAP1, TIGD6, RSPRY1, ANKRD13D, EXOG, ALG5, PAIP2B, SPEF2, CHIC1, FANCC, ZDHHC16, MSN, SPMIP1, ZIK1, BLK, TM9SF4, NLRP1, RPL32, BEND4, ZNF514, MATCAP1,
NUP88, PLD3, LZIC, ZNF283, ALDH7A1, ANXA9, C5orf63, NCK1, ROBO4, MKNK1, GOLGA4, HTD2, YAF2, CAPZB, RPS27A, PSEN2, C2orf72, KLHL28, DHRS12, ATP5F1C, NFE2L1, RAPGEF1, RBBP5, ZNF487, CYP51A1,
ARHGEF10L, ACSS1, CAMTA1, TRUB1, YJU2B, AP3M2, LGALS3, ABI1, MRPS33, GPN2, ARL6IP6, NTF3, NUBP1, MED31, CASTOR3P, TNKS2, NDUFAB1, SLC4A2, TCF7, SYT14, ZNF182, GPR20, PLK3, NR1H3, ANO7,
SYTL2, RAD50, OTUB2, NPTN, MAML1, ATP6V1D, VAMP8, NBPF3, ZYX, PGAP4, ZNF519, FBXO24, GIN1, RETSAT, RBM42, PLK4, CDH17, STXBP1, ARPC4, PPP1CA, AKT1, ANKRD44, ZNF276, TUT1, SREK1IP1,
DLG4, ZDHHC14, NUMBL, TANC1, MAP3K7, FOXO3, DHRS9, MRPS31, KCNS1, EVC, ZSWIM7, FMN2, SMC1A, AQP3, MAST3, SLC9A5, MYOF, LRRC75A, RBM7, TBC1D20, UPK3BL1, ZNF773, PTCD1, PAPSS1, MAD1L1,
KIF18B, ERVK3-1, UTP18, PSMA2, LTBP3, WFDC3, NIPSNAP1, CRIP2, VGLL2, GAK, AKIRIN2, FBXO36, LDOC1, HSPH1, PHF5A, GGCT, ACOX3, SLC26A5, RHOBTB2, RNF13, GDF1, GNB5, ALS2, DUSP14, PPIE,
MON2, NDUFAF4, LACC1, MYG1, THOC5, HIC1, TBCC, CMTR2, CAPZA1, ZNF321P, VPS35, ANKS3, NMRK1, SERINC1, SETD4, NIF3L1, ACOT13, ZRANB2, PAK6, GAR1, TIGIT, ANKRD29, OGFOD3, SYNE4, RAG1,
CDC37, MTRFR, GARRE1, PHKA2, HEATR1, TRIP4, PIWIL4, KRT26, BBS12, RTN4IP1, ZNF580, GLS2, EEF2K, FRG1, NICN1, H2AJ, CGGBP1, NUP42, GPATCH8, TPP1, PSMA6, GNPDA1, CRIPAK, PARP16, FOSL2,
PLEKHJ1, KAT5, GPR137C, ENC1, GUCY1A2, FKBP4, LASP1, MVK, ITGA4, GPR160, SEC61A1, CCDC146, C15orf40, GNPDA2, ADAMTS13, CEP104, UBE4B, CDC5L, MT1E, SYT11, USP9X, YBX1, CIB2, CGAS, CTR9,
NDC1, SNX8, ATPSCKMT, TMEM92, PDXDC1, CDK11B, SELENON, BBOF1, ABCA5, MED23, SLC35A5, CCDC71L, KIFAP3, DARS2, MYO7A, CCS, ABHD14A-ACY1, UCKL1, FBXO4, OCEL1, ZNF792, CTSL, RPS26, CDKN2D, EIF5B,
ZSCAN5C, PPP2CA, FLYWCH2, AP4M1, DNAI4, TUBD1, RAB14, ZBTB42, KIF2A, TSNAX-DISC1, LRCH3, PKIB, ZFP1, METTL3, ME3, SPAG7, USP34, RBM34, PIH1D1, BFSP1, RNF38, SACK1D, DICER1, NACC1, ESRP2,
SUGP1, STOM, PPDPF, SH2B1, LARP7, SSUH2, RPGR, MTMR9, ZNF311, SVOP, MTIF3, THG1L, IFFO1, MOGS, C4orf33, UBR3, LRIG2, ARHGAP20, AAK1, SKIC2, MUC6, TMED10, C8orf82, MDH2, VPS33A,
MKKS, DYNLL1, CCNA2, METTL6, CCDC40, SWI5, CYP27B1, EPB41L2, KIF4A, MXD1, DENR, ANKIB1, CLPTM1L, EIF5A, API5, STX12, ATP8A1, PLAC9, ANKRD55, MYO15B, UGCG, LYPD2, AHSA2P, FERMT1, FAM50A,
TEDC1, DNASE1, PSMG2, LGALS8, POLR3E, KCND2, SLC2A8, THAP4, DHFR, PAF1, FHIP1A, SEC31A, SRSF3, LRRC23, DIPK2A, NDOR1, LNPK, CHP1, TCF12, CHRM4, ZC3H8, DDX52, ZSWIM4, FRA10AC1, OSGEPL1,
CATSPERT, SH3TC1, CERS1, ADGRB2, COPS8, ZNF829, PLIN3, SMARCB1, EIF2S2, SART1, FJX1, PIKFYVE, RABL2B, EEF1E1, HIRA, GEN1, MACROD1, PLCB4, VAT1L, NUMB, SPA17, NUSAP1, GPRC5B, TLR1, KCMF1,
CEBPG, PEAR1, ZC3H12C, THAP7, UBE2I, ABCF1, TRPV2, PER3, CCPG1, SGK1, EXOSC3, ARID3B, ZFAT, BBLN, PHF3, CDK4, AKAP17A, SAMD4A, GFRA4, JAM3, PDCD11, BICRAL, EIF3M, ZNF566, USP40,
GRHL3, ATF1, RPP21, TBC1D32, EDEM1, STPG2, AGO2, FHIP1B, ZNF627, ZNF280A, TPRA1, ZNF470, GUK1, PQBP1, RFK, ANKRD7, MKI67, CYP2E1, ZBTB35, UHRF1, SREK1, HCFC1, BAK1, PTPRG, PDRG1,
HYAL3, ACAD11, AIFM1, CEACAM5, AOX1, GPR155, DNAH17, VPS9D1, ZNF623, CHI3L1, MEAK7, MAPK6, TMEM50A, METTL27, EMC2, HTATIP2, RUBCN, ZNF586, TMED9, PPP2CB, TULP4, DENND4B, PDE7A, TRIM26, CDC25B,
TRBJ1-3, DVL2, CFTR, GAREM2, SSR3, MINDY2, CIMIP2B, SNX19, RPH3A, HPF1, RIPOR1, LAMTOR5, POGLUT1, PRICKLE1, FBXL12, AKAP8, RPL18, PIK3R4, SYT17, SMAP1, RBMX2, DOCK4, ZNF841, HAPSTR1, TFB2M,
PLPP1, DERA, SGPP1, TRAPPC1, SDF2, ID3, ACKR3, PNRC1, PACSIN3, ZNF429, ALG13, PRPF40B, C6orf120, FAM178B, TPMT, RBM10, NUP153, CDKN2A, VEGFA, ASB1, HNRNPA2B1, FIZ1, NOX4, ACSL1, GPKOW,
MEIS2, WIPI2, ERGIC1, DYNC1H1, SPATC1L, IZUMO4, SRSF1, EGR4, RSRP1, MCTS1, SOCS4, FZD4, SHQ1, PPID, FAM217B, SAR1B, UGT1A6, CCNL1, ABHD14B, ARL13B, TPO, ZFYVE1, NOL12, CEACAM1, RCC1,
VEPH1, CAMK2N1, TMEM204, SLC35D1, MLH1, PCP2, FBXL19, ACTR5, ATP1B1, HNF1B, GSKIP, TMEM259, ZNF233, MIDN, FBXO11, PSPH, BEGAIN, BCL6, C17orf100, CACNB4, ZNF304, VPS51, MCM6, DNAJC25-GNG10, ST18,
TENT5C, ACAP2, MRPS28, RNF6, BICDL1, PRMT2, NDUFAF1, ALG10, PLPBP, SLX4IP, SLC24A4, PRAF2, NR2C2, CACNA1D, TTK, SENP1, CCDC38, ALG14, KLHL18, PUSL1, KLHDC4, SUPT3H, TM2D2, SIRT2, MAEA,
ARL16, ZCCHC9, ZPR1, XKR9, GCSH, POLR3D, SREBF1, GADD45A, SARDH, HARBI1, ADSL, MERTK, TAFA2, TBC1D16, ADGRE2, TSLIG3C, METRNL, TBC1D1, TMEM67, ATRAID, AFG2B, SGTA, GID4, MEF2A, UBB,
PDCD2, TSPAN11, GLG1, ZNF160, LSM1, UBC, HNRNPUL2-BSCL2, AP3M1, PTPN23, ICE1, GFI1B, KLHL29, MYH9, MFAP3, SLC17A9, YARS1, ERO1A, UPF3A, TH, REXO5, RPGRIP1L, ME2, MCAT, NUP37, ZNF384,
ERFL, ZDHHC21, FER, APPL2, SMIM7, CEP19, ING3, TUBA1C, ARIH2, PEX19, GRK6, RFWD3, TZMP1, RIT1, GRIP2, INPP5B, ABCG2, RGS5, RDH13, PELP1, TMC8, MTMR12, SLC25A28, SLC25A16, SLC38A3,
DCTN4, ITGA2, CPNE4, FASN, PLEKHM3, MAPK1IP1L, RAB5C, MXD4, ZBTB10, ORC3, SZRD1, MYO1C, LRRC45, MRPS18C, MRC2, ZNF48, NEMP2, HYPK, MRPL47, GFAP, LMF1, HMBOX1, GABARAPL1, CEP43, FRMD6,
ANKS6, SH2D4B, ZNF202, C2orf81, ZNF846, H2BC17, TMEM248, THAP5, SORCS2, YBEY, GON7, SEMA4B, MPPED2, ATXN7L3, TOP1MT, IQCB1, TOGARAM1, MRPL15, SP140, DBP, CLCN6, LRWD1, IFT52, ARPC5L, DDX25,
OAT, NUF2, LMAN1L, WDR27, SNX25, SCRN3, RPS25, TPPP3, SMIM14, HAAO, SSB, SSBP3, POLE3, EGFL7, NR2C1, BMP8B, DOCK6, ARTN, KIAA0753, RNF34, RPS13, GTF3C1, MIGA2, PADI4, BLTP2,
SELENBP1, RPL7L1, ZBTB9, ZNF718, HSBP1L1, TCP1, RFXANK, SIPA1L2, BCAP31, MMP1, EPB41L4B, ZNF584, IFT140, TRIM37, ZNF443, TMEM68, GTF2H3, FANCI, JAK1, ANO4, GNB1, TAF1A, ASIC1, MOV10L1, ARHGEF18,
PTDSS2, ECM1, COA4, SSR1, DUOX2, NFASC, SLC4A11, RB1, SLC19A3, ADGRL2, CEP44, CFL1, SAMD3, SDCCAG8, LETMD1, FXYD5, ERI3, RIGI, ALG2, CCP110, MFSD8, EIF4ENIF1, DHFR2, IP6K1, GALK2,
LMNB2, FARSA, WNT2B, ZKSCAN1, RGS14, CDK9, SUPT4H1, XRCC6, CCDC51, SPG7, ADK, BCLAF1, PROP1, LTBR, NECAP2, DMAP1, HEATR5A, MYBL1, EMC8, SLC4A4, KRABD5, EDN1, LSM2, COG2, SPATA2,
MCM4, TTC13, NAA20, BCL2, MMS22L, SPATA6L, ZBED8L, B9D2, B3GALT4, CDC42SE1, GOLPH3L, SOD2, ANKRD23, METTL17, PHYHD1, ATP6V1G2-DDX39B, ETV6, QSOX1, RIOK1, MIP, SLC6A9, MTR, BRD1, FERMT2, BET1L,
RPL22, VMO1, SSTR4, AXDND1, CD93, ARF1, UCHL3, CHCHD2, GPX1, STOML2, RCC1L, INTS3, ZNF678, ARPIN, BTN3A2, VPS41, FOS, MAGOH, ORMDL2, PIGH, IFT25, DCAF12, PEX16, OGG1, ALDH1A3,
NSUN2, ZNF268, ST6GAL2, NPW, NDUFV3, SCLT1, PNN, CENPT, RPA2, C2CD2L, POC1A, BARD1, PPP1R16B, TICAM1, CEP70, CEP41, SYNGR1, GRSF1, PDE2A, CTNNA1, MECR, GLI3, NIBAN2
